Gene list: Proximal Tubule Cells
Species: Homo sapiens
Database: Enrichr library PanglaoDB Augmented 2021
Set type: marker genes of a cell type
Resource: https://panglaodb.se/

Genes (164):
A1CF ABCC2 ABCC6P1 ABCG8 ADH6 AFM AGXT AGXT2 AK4 ALB ALDOB ALPL AMBP AOAH APCS APOA4 APOA5 APOB APOC3 APOE APOH AQP1 ASL ASS1 BHMT
C3P1 C6 C8A C8B CACNG5 CCL15-CCL14 CFHR2 CFHR5 CLDN2 CLRN3 CLTRN CRP CRYL1 CYP2E1 CYP3A4 CYP4A11 CYP4F2 DAO DPP4 DPYS ENPEP ENPP7 F11 F13B F7
F9 FABP1 FAH FBP1 FGA FGB FGG FOLR1 FUT9 G6PC1 GBA3 GC GCDH GCGR GHR GJB1 GLYAT GNG13 GSTA1 GSTA2 GSTZ1 HAAO HABP2 HAO1 HAO2
HGD HMGCS2 HNF1A HNF4A HPN HSD11B1 KHK KNG1 LBP LRP2 MBL2 MIOX MOGAT2 MTND4P20 NAPSA NAT8 NME4 NOX4 NR0B2 NR1H4 OIT3 OSGIN1 OTC PAH PCK1
PDZK1 PKHD1 PLA2G12B PON1 PPIC PRAP1 PRODH2 RBP4 SCIN SERPINA11 SERPINA4 SERPINA6 SERPINA7 SERPINC1 SERPINF2 SGK2 SLC13A1 SLC13A3 SLC16A9 SLC17A1 SLC17A2 SLC17A3 SLC17A4 SLC22A1 SLC22A12
SLC22A13 SLC22A6 SLC22A7 SLC22A8 SLC23A3 SLC25A47 SLC28A1 SLC2A2 SLC34A1 SLC36A2 SLC39A5 SLC47A1 SLC4A4 SLC5A1 SLC5A12 SLC5A2 SLC5A8 SLC6A18 SLC6A19 SLC7A13 SLC9A8 SMLR1 SOD3 SORD TFF3
TGFBI TM4SF4 TM4SF5 TMEM106A TMEM82 TTC36 TTR UGT1A4 UGT1A9 UGT2A3 UGT2B10 UGT2B4 UGT2B7 UPB1
